Organism: Homo sapiens
Source: Human Protein Atlas

Genes (170):
ADA2, ADGRG5, AICDA, AIM2, APOBEC3F, APOBEC3G, APOBEC3H, BANK1, BIRC3, BMP2K, BTK, BTLA, CARD11, CCL21, CCR2, CCR5, CCR6, CCR7, CD180, CD19, CD22, CD27, CD48, CD53, CD72,
CD74, CD79A, CD79B, CD80, CD84, CLEC17A, CLEC2D, CLEC4C, CLEC6A, CNR2, CR2, CSAG2, CTLA4, CXCL10, CXCL13, CXCL9, CYSLTR1, CYTIP, DOCK10, DTX1, ELL3, EVI2B, FCER2, FCHSD2, FCMR,
FCRL1, FCRL2, FCRL3, FCRL4, FCRL5, FCRLA, FCRLB, FDXACB1, FOXP3, GAPT, GBP5, GP1BA, GP5, GPR18, GPR31, GPR55, GRAPL, GRB2, GRK3, GZMK, H2BC12L, HLA-DPA1, HLA-DQA1, IGHG4, IGLJ6,
IGLV9-49, IKZF3, IL12RB1, IL21, IL22RA2, IL2RA, IRF8, KBTBD8, KLHL6, KLRG1, LAT2, LAX1, LCP1, LY86, M6PR, MARCHF1, MEF2B, MS4A1, MYBL1, NUGGC, P2RX5, P2RY10, PARP1, PATL2, PAX5,
PIK3C2B, PLA2G2D, PLCG2, PLEKHA2, PNOC, POU2AF1, POU2F2, PPT1, PTPRC, PWP2, PYHIN1, RAB39A, RFX5, RGS13, RHEBL1, RIPOR2, RNASE6, RUBCN, RUBCNL, SAMD3, SCIMP, SELL, SERPINA9, SHISAL2A, SLAMF6,
SLAMF8, SLC25A53, SMAP2, SNX11, SNX8, SP140, SPIB, STAP1, STAT1, STK17A, STK4, TCL1A, TIFAB, TIGIT, TLR10, TLR6, TMEM156, TNFRSF13C, TNFRSF9, TNFSF11, TNIP3, TRAF3, TRAJ52, TRAJ53, TRAJ54,
TRAJ56, TRAJ57, TRBJ2-2P, TRBJ2-3, TRBJ2-6, TRDJ4, TREML2, TRGV1, TRGV10, TTC9C, TXK, VPREB3, WDFY4, WIPF1, ZBTB14, ZBTB6, ZC3H12D, ZNF107, ZNF80, ZNF831

Gene class: Tissue expression cluster 18: Lymphoid tissue - Immune response
